# MFAP4

Organism: Homo sapiens
Source: miEAA, NPInter mature

microRNAs (6):
- hsa-miR-939-5p
- hsa-miR-449b-3p
- hsa-miR-34c-3p
- hsa-miR-4292
- hsa-miR-34a-3p
- hsa-miR-449a
